xerostomia
Homo sapiens, Harmonizome dataset HPO Gene-Disease Associations

Dryness of the mouth due to salivary gland dysfunction. (Human Phenotype Ontology, HP_0000217)

Link: http://compbio.charite.de/hpoweb/showterm?id=HP:0000217
Set type: phenotype
Association: gene-phenotype associations by mapping disease genes to disease phenotypes
Measurement: association by data aggregation

Genes (14):
CAV1, CCN2, CCR6, CHRM3, FERMT1, FGF10, FGFR2, FGFR3, HLA-DRB1, IRF5, LBR, NOD2, SCN9A, TP63
